Organism: Caenorhabditis elegans
Source: WormEnrichr library Anatomic Associations WormBase 2018
Set type: genes associated with an anatomical structure

Genes (22):
ztf-16 pnc-1 mab-31 daf-6 lin-44 aakg-5 bus-18 wrt-5 aakg-4 adt-2 unc-73 inx-5 lite-1 aak-2 alr-1 sta-2 unc-53 hlh-29 ser-3 rcan-1 snf-12 trak-1

Gene set: phasmid socket cell(WBbt:0008410)
